CD4 T cell, Breast, Breast Cancer
Mus musculus, CellMarker 2.0

Papers: TAM were identified by F4/80+LY6G–LY6C–CD11b+CD45+ live gating. Tumor-infiltrating CD8 T cells were identified as live CD45+CD11b–CD8+CD4–. CD4 T cells were identified as live CD45+CD11b–CD8–CD4+, and NK cells were identified as live CD45+CD11b–CD8–CD4–CD49b+. JCI insight 2022 (PMID 35167491)
Tissue: Breast
Condition: Breast Cancer

Marker genes (2):
- Cd4 (CD4 antigen): experiment (PMID 35167491)
- Ptprc (protein tyrosine phosphatase receptor type C): experiment (PMID 35167491)
